Organism: Mus musculus
Source: miEAA, GO Annotations indirect mature

microRNAs (2):
mmu-miR-301b-3p, mmu-miR-17-5p

microRNA set: negative regulation of histone H3-K9 acetylation (GO:2000616)
